# DMRTA1 (DMRT like family A1)

Organism: Homo sapiens
Source: ChEA3 tissue library, liver
Content: genes co-expressed with the factor in samples of this tissue

Co-expressed genes (300):
SMIM14 NAT2 TTPA HIBADH TPMT PON3 RUNDC3B ACADL GLYAT SCP2 CYP39A1 APOF PCTP AGMO TDO2 SLC31A1 ADI1 ALDH8A1 CYP2C8 SEPSECS GLYATL1 C8B CYP2C9 SLC41A2 CYP2J2
PLPBP PDSS2 BCKDHB GMNC CYP2C18 BHMT2 HSD17B6 SLC27A2 PCCA ALDH6A1 PGM1 RIDA SLC46A3 SHMT1 AK3 SPRYD4 A1CF HSDL2 SUCLG2 AZGP1 TRPM8 CIDEB HSD11B1 CD302 ADH1B
ARG1 EHHADH ADK HSD17B4 NAAA TAPT1 ACADM ACAT1 DNAJC25 CFHR2 PON1 SAR1B PI4K2B TMEM192 GNE ISOC1 CBR4 NR1H4 SERPINC1 HADH CFHR4 TMEM220 AADAC MTARC2 PANK1
SLC25A20 CLPX CTBS PNPO AADAT HAO1 XYLB ALDH2 MPC1 ABCA6 SLC25A13 MMUT SDHD KMO ALDH9A1 ACBD5 SLC35D1 ACAA2 SLCO1B3 GIPC2 FOLH1 TMT1A C1S AKR1C4 F9
CPN2 DMGDH ENTPD5 CYB5A UGP2 PAIP2B NFIA CTSO MBL2 FAM8A1 AGMAT AIG1 PIPOX HMGCL CPEB3 CDO1 DHTKD1 GC PBLD DBT C6 KLKB1 ACADSB CYP4V2 BCHE
TPD52L1 C1R NADK2 AGXT2 GBP7 SLC22A3 ACSM2B GAS2 CYP4F3 CHN2 SLC10A1 ADH6 CYP4F2 ACSL1 PUS3 SFXN1 GATM KCND3 GBA3 SLC38A4 EPB41L4B THNSL1 MOGAT2 SLC35A3 CLYBL
AR TUBE1 CRYL1 C8A ST3GAL6 INHBC ETFRF1 IVD C9 MASP1 NUGGC TLCD4 SLC2A2 BAAT PRRG4 FOLH1B CREBL2 ECHDC3 WDR72 CRLS1 ZNF385B TCAIM CFHR3 EVA1A DECR1
SLCO1B1 GYS2 ABCB4 NIT2 EPHX2 RP11-959F10.6 MTHFD1 CYP8B1 CAT MAT1A ST6GAL1 HOGA1 F11 ZNF684 ACOX1 SLC22A1 BTD NDRG2 AQP9 GPHN ADH1C XDH ATPAF1 ACOT12 ENPEP
AOX1 CPB2 QDPR FMO4 MGST1 MCCC2 ATP11C ETFA MPDZ DPYS PLSCR4 APCS MYO1B GRAMD1C AKR1D1 RBKS HMGCS2 MOCS2 ABCG8 ECI2 SCCPDH OTC IQGAP2 PIGV TIGD2
CYP4A11 ECHS1 HIBCH SORL1 MOCOS ABCA5 PIK3C2G ZFP1 KNG1 NNT ACTR3C ADH1A PEX13 RDH16 FMO3 TLR3 FAM149A GHR MICU3 PAH SPPL2A PEX11A ITIH4 SERPINA10 ABCC9
ACADS HNMT CFH ORM2 MMAA SLC9B2 SERPING1 BBOX1 PHYH ACSM5 SYT9 PXMP2 ACSM2A ABCA8 LONP2 SLC17A2 CP CYP2E1 ALDH5A1 GPD1 ABAT EI24 RAPGEF4 MAOB APOA5
ACO1 COLEC10 FBP1 DAO RANBP3L GDF2 PECR PTGR1 COX11 ADH4 TSPAN12 DCUN1D4 ETFDH AMBP MSRA GSTZ1 IFNAR1 SDHB PPP1R3B DDAH1 SLC27A5 SLC47A1 GRHPR ALB PID1
